Gene list: GOMF_OXIDOREDUCTASE_ACTIVITY_ACTING_ON_A_HEME_GROUP_OF_DONORS
Species: Mus musculus
Database: MSigDB 2026.2.Mm, GO molecular function
Description: oxidoreductase activity, acting on a heme group of donors
Exact source: GO:0016675

Members (8):
- mt-Co2 (cytochrome c oxidase II, mitochondrial)
- Cox7a1 (cytochrome c oxidase subunit 7A1)
- mt-Co3 (cytochrome c oxidase III, mitochondrial)
- Cox4i2 (cytochrome c oxidase subunit 4I2)
- mt-Co1 (cytochrome c oxidase I, mitochondrial)
- Cygb (cytoglobin)
- Surf1 (surfeit gene 1)
- Cox5a (cytochrome c oxidase subunit 5A)
